Organism: Homo sapiens
Source: Enrichr library HuBMAP ASCT plus B augmented w RNAseq Coexpression
Set type: marker genes of a cell type
Resource: https://hubmapconsortium.github.io/ccf-asct-reporter/

Genes (99):
ACTA2, ADAM33, ADAMTS12, ADAMTS2, ADAMTS5, ADAMTSL1, ADGRL4, ANGPTL2, ANTXR1, ASPN, BGN, C1QTNF5, C1R, C1S, CALD1, CCDC80, CDH11, COL12A1, COL14A1, COL15A1, COL16A1, COL1A1, COL1A2, COL3A1, COL4A1,
COL4A2, COL5A1, COL5A2, COL6A1, COL6A3, CRYAB, CXCL12, DCN, DDR2, DPT, ECM2, EDNRA, EFEMP1, FAM114A1, FAP, FAT4, FBLN1, FBN1, FBXL7, FIBIN, FMOD, FN1, FNDC1, FSTL1, GJA1,
GLT8D2, HMCN1, HSPB6, HTRA1, IGFBP5, IGFBP6, ISLR, ITGBL1, LAMA2, LAMA4, LAMB1, LMOD1, LOX, LUM, MEDAG, MFAP4, MGP, MMP2, MRGPRF, MXRA5, NID2, NNMT, OGN, OLFML3, PAMR1,
PARVA, PCDH18, PCOLCE, PDGFRA, PDGFRB, PDZRN3, PLPP3, PODN, POSTN, PRRX1, SLIT3, SNAI2, SOD3, SRPX, SRPX2, SSC5D, SULF1, SVEP1, THBS2, THY1, TIMP3, TMEM47, TNC, TNS2

Gene set: Fibroblasts Type 2 (id:245)
